Organism: Rattus norvegicus
Source: Rat Genome Database disease ontology annotations
Evidence codes: IEP expression pattern; ISO sequence orthology

Genes annotated directly (8):
- Arg1 (arginase 1): IEP PMID:19666777
- Edn1 (endothelin 1): IEP PMID:11230327; ISO PMID:8764295
- Adar (adenosine deaminase, RNA-specific): ISO from ClinVar
- Magel2 (MAGE family member L2): ISO from ClinVar PMID:25741868
- Creld1 (CRELD disulfide isomerase 1): ISO from ClinVar PMID:25741868
- Lep (leptin): ISO PMID:11809994
- Nppa (natriuretic peptide A): ISO from CTD PMID:11311734
- Pdyn (prodynorphin): ISO from CTD PMID:11311734

Disease: Hypercapnia
A clinical manifestation of abnormal increase in the amount of carbon dioxide in arterial blood.
Identifier: DOID:9001443
Parent terms: is a Respiratory Signs and Symptoms
